Transcription factor: AT3G24120 (part 1 of 7)
Species: Arabidopsis thaliana
Database: AGRIS AtRegNet

DAP-seq targets, PMID 27203113 (19033):
2-Cys Prx B, 3BETAHSD/D1, 3BETAHSD/D2, 3xHMG-box1, 3xHMG-box2, 4CL1, 4CL2, 4CL5, 4CL8, 5PTASE11, 5PTase12, 5PTASE13, 5PTase14, A/N-InvA, A/N-InvB, A/N-InvC, A/N-InvF, AAC1, AAC2, AACT1, AAE13, AAE15, AAE18, AAE2, AAE7,
AAH, AAK6, AAO2, AAO3, AAP1, AAP2, AAP3, AAP4, AAP5, AAP6, AAP8, AAPT2, AAR3, AARE, AAS, AAT, AAT1, AATP1, ABA3, ABA4, ABC1, ABC4, ABCA1, ABCA10, ABCA11,
ABCA12, ABCA2, ABCA3, ABCA4, ABCA5, ABCA6, ABCA7, ABCA8, ABCA9, ABCB1, ABCB11, ABCB12, ABCB13, ABCB15, ABCB16, ABCB17, ABCB18, ABCB19, ABCB2, ABCB21, ABCB23, ABCB26, ABCB27, ABCB3, ABCB4,
ABCB6, ABCB7, ABCB9, ABCC1, ABCC10, ABCC11, ABCC12, ABCC13, ABCC14, ABCC15, ABCC2, ABCC3, ABCC4, ABCC5, ABCC6, ABCC7, ABCC8, ABCD1, ABCD2, ABCE1, ABCE2, ABCE3, ABCF1, ABCF2, ABCF4,
ABCF5, ABCG1, ABCG11, ABCG12, ABCG14, ABCG16, ABCG20, ABCG21, ABCG22, ABCG23, ABCG26, ABCG28, ABCG29, ABCG30, ABCG31, ABCG33, ABCG34, ABCG35, ABCG37, ABCG38, ABCG39, ABCG40, ABCG41, ABCG42, ABCG43,
ABCG6, ABCG8, ABCG9, ABCI1, ABCI10, ABCI11, ABCI14, ABCI15, ABCI16, ABCI17, ABCI18, ABCI19, ABCI20, ABCI21, ABCI7, ABCI8, ABCI9, ABF1, ABF3, ABF4, ABH1, ABI1, ABI2, ABI4, ABIL1,
ABIL3, ABO1, ABO5, ABO6, ABP1, ABR1, ABS2, ACA.l, ACA1, ACA10, ACA11, ACA2, ACA4, ACA5, ACA6, ACA8, ACAT2, ACBP4, ACBP5, ACBP6, ACC1, ACC2, ACD1-LIKE, ACD11, ACD2,
ACD5, ACD6, ACHT2, ACHT4, ACHT5, ACI1, ACL, ACL5, ACLB-1, ACLB-2, ACO1, ACO2, ACO3, ACOS5, ACP1, ACP3, ACP4, ACR1, ACR10, ACR11, ACR12, ACR3, ACR4, ACR5, ACR6,
ACR8, ACR9, ACS, ACS10, ACS11, ACS12, ACS4, ACS5, ACS6, ACS7, ACS8, ACS9, ACT1, ACT11, ACT3, ACT7, ACT8, ACT9, ACX1, ACX2, ACX3, ACX4, ACX6, ADA2A, ADC1,
ADC2, ADCL, ADF1, ADF10, ADF11, ADF2, ADF3, ADF4, ADF8, ADF9, ADG1, ADH1, ADK, ADK1, ADK2, ADNT1, ADPG1, ADR1, ADR1-L2, ADR1-L3, ADS1, ADS2, ADS4, ADT1, ADT2,
ADT4, ADT5, AE7, AFB2, AFB3, AFB4, AFB5, AFH1, AFH14, AFO, AFP1, AFP2, AFP3, AFR, AG, AGAL2, AGC1.5, AGC2-1, AGD1, AGD11, AGD15, AGD4, AGD5, AGD6, AGD7,
AGF2, AGK2, AGL103, AGL105, AGL12, AGL16, AGL17, AGL19, AGL20, AGL21, AGL23, AGL24, AGL26, AGL28, AGL29, AGL30, AGL31, AGL33, AGL39, AGL41, AGL44, AGL56, AGL6, AGL66, AGL71,
AGL72, AGL75, AGL77, AGL79, AGL8, AGL80, AGL82, AGL83, AGL86, AGL89, AGL90, AGL91, AGL92, AGL93, AGL94, AGL96, AGL97, AGL99, AGO1, AGO10, AGO3, AGO4, AGO5, AGO6, AGO7,
AGO9, AGP10, AGP12, AGP15, AGP16, AGP18, AGP19, AGP2, AGP20, AGP22, AGP24, AGP25, AGP4, AGP40, AGP41, AGP5, AGP7, AGP9, AGT2, AGT3, AGY1, AHA10, AHBP-1B, AHG11, AHG2,
AHL18, AHL19, AHL20, AHL22, AHP1, AHP2, AHP3, AHP4, AIB, AIF1, AIG2, AIL6, AILP1, AIM1, AIP2, AIR12, AIR3, AIR9, AIRP2, AK-HSDH I, AK-HSDH II, AK-LYS1, AKINBETA1, AKR4C10, AKR4C11,
AL1, AL2, AL6, AL7, ALA1, ALA2, ALA3, AlaAT1, ALATS, ALB4, ALC, ALD1, ALDH10A8, ALDH10A9, ALDH11A3, ALDH22A1, ALDH2B4, ALDH3F1, ALDH5F1, ALDH6B2, ALE2, ALF4, ALF5, ALG10, ALG3,
ALIS1, ALIS5, ALKBH2, ALL1, ALMT1, ALMT12, ALMT6, ALMT9, ALN, ALP, ALPHA-SNAP1, ALPHA-SNAP2, ALS3, ALY1, ALY3, AME3, AMI1, AMP1, AMR1, AMS, AMSH1, AMSH2, AMSH3, AMT1;2, AMT1;4,
AMT1;5, AMT2, AMY1, AMY2, AMY3, AN3, ANAC026, ANAC087, ANK6, ANL2, ANN6, ANNAT1, ANNAT2, ANNAT3, ANNAT7, ANT, ANT1, ANTR2, ANX2, AO1, AO4, AOC1, AOC3, AOC4, AOP1,
AOP2, AOP3, AOX1A, AP2, AP3, AP4.3A, APC10, APC2, APC3, APC4, APC7, APC8, APD1, APD2, APE1, APEM9, APG1, APG10, APG12B, APG2, APG3, APG5, APG7, APG8A, APG8H,
APK, APK1A, APK2B, APK3, APK4, APL, APL1, APL2, APL3, APL4, APM1, APO3, APO4, APP1, APR1, APR2, APR3, APRL4, APRL5, APRL7, APRR2, APRR6, APS1, APS2, APS3,
APT3, APT4, APT5, APTX, APX3, APX5, APX6, APY1, APY2, AQI, AR192, AR401, ARA-2, ARA12, ARA4, ARA6, ARAB-1, ARABIDILLO-1, ARAC1, ARAC5, ARAD1, ARAD2, ARASP, ARC3, ARC5,
ARC6, ARCK1, ARD1, ARD3, ARD4, AREB3, ARF1, ARF10, ARF11, ARF16, ARF17, ARF18, ARF19, ARF1A1C, ARF21, ARF3, ARF4, ARF6, ARF8, ARF9, ARFA1F, ARFB1A, ARFB1B, ARFB1C, ARFC1,
ARG1, ARGAH1, ARGAH2, ARI1, ARI10, ARI12, ARI13, ARI16, ARI2, ARI4, ARI5, ARI6, ARI7, ARI8, ARI9, ARIA, ARK2, ARK3, ARL, ARL2, ARLA1B, ARLA1C, ARO1, ARO2, ARO3,
ARO4, ARP4, ARP5, ARP6, ARP7, ARP8, ARPC1A, ARPC3, ARPC4, ARPN, ARR11, ARR15, ARR3, ARR4, ARR6, ARSK1, ARV1, ARV2, AS2, ASA1, ASA2, ASAT1, ASD1, ASD2, ASF1B,
ASG1, ASG2, ASG8, ASHH3, ASHH4, ASIL1, ASIL2, ASL1, ASL15, ASL5, ASL9, ASML2, ASN1, ASN2, ASN3, ASP2, ASP3, ASP4, ASP5, ASPG1, ASPGA1, AST56, AST91, ASY2, ASY3,
AT-HF, AT-HSFA5, AT-HSFB2B, AT-IE, AT1G01073, AT1G01100, AT1G01115, AT1G01130, AT1G01150, AT1G01170, AT1G01180, AT1G01210, AT1G01225, AT1G01230, AT1G01240, AT1G01305, AT1G01320, AT1G01355, AT1G01400, AT1G01440, AT1G01450, AT1G01453, AT1G01471, AT1G01490, AT1G01540,
AT1G01570, AT1G01660, AT1G01670, AT1G01710, AT1G01760, AT1G01770, AT1G01800, AT1G01810, AT1G01910, AT1G01920, AT1G01990, AT1G02040, AT1G02070, AT1G02080, AT1G02110, AT1G02150, AT1G02180, AT1G02210, AT1G02260, AT1G02270, AT1G02290, AT1G02305, AT1G02350, AT1G02370, AT1G02380,
AT1G02391, AT1G02405, AT1G02460, AT1G02470, AT1G02475, AT1G02540, AT1G02610, AT1G02620, AT1G02660, AT1G02670, AT1G02710, AT1G02740, AT1G02760, AT1G02770, AT1G02810, AT1G02830, AT1G02870, AT1G02890, AT1G02952, AT1G02965, AT1G02990, AT1G03010, AT1G03022, AT1G03030, AT1G03070,
AT1G03106, AT1G03140, AT1G03150, AT1G03180, AT1G03200, AT1G03210, AT1G03240, AT1G03250, AT1G03260, AT1G03270, AT1G03280, AT1G03290, AT1G03320, AT1G03350, AT1G03365, AT1G03370, AT1G03390, AT1G03400, AT1G03440, AT1G03515, AT1G03520, AT1G03545, AT1G03560, AT1G03590, AT1G03610,
AT1G03620, AT1G03640, AT1G03650, AT1G03670, AT1G03710, AT1G03720, AT1G03730, AT1G03820, AT1G03830, AT1G03910, AT1G03920, AT1G03935, AT1G03940, AT1G04000, AT1G04040, AT1G04090, AT1G04140, AT1G04171, AT1G04210, AT1G04230, AT1G04280, AT1G04290, AT1G04300, AT1G04320, AT1G04340,
AT1G04350, AT1G04390, AT1G04420, AT1G04430, AT1G04445, AT1G04457, AT1G04470, AT1G04490, AT1G04500, AT1G04501, AT1G04540, AT1G04555, AT1G04560, AT1G04570, AT1G04590, AT1G04625, AT1G04670, AT1G04700, AT1G04720, AT1G04778, AT1G04780, AT1G04790, AT1G04800, AT1G04830, AT1G04850,
AT1G04880, AT1G04890, AT1G04900, AT1G04910, AT1G04930, AT1G04960, AT1G04970, AT1G04990, AT1G05020, AT1G05030, AT1G05040, AT1G05080, AT1G05085, AT1G05120, AT1G05136, AT1G05140, AT1G05150, AT1G05170, AT1G05205, AT1G05270, AT1G05280, AT1G05290, AT1G05291, AT1G05310, AT1G05330,
AT1G05340, AT1G05350, AT1G05370, AT1G05380, AT1G05410, AT1G05430, AT1G05510, AT1G05520, AT1G05550, AT1G05577, AT1G05615, AT1G05640, AT1G05650, AT1G05670, AT1G05675, AT1G05710, AT1G05770, AT1G05790, AT1G05840, AT1G05860, AT1G05870, AT1G05894, AT1G05910, AT1G05920, AT1G05925,
AT1G05950, AT1G05960, AT1G05990, AT1G06000, AT1G06010, AT1G06030, AT1G06050, AT1G06060, AT1G06070, AT1G06090, AT1G06120, AT1G06135, AT1G06148, AT1G06149, AT1G06170, AT1G06200, AT1G06250, AT1G06270, AT1G06340, AT1G06360, AT1G06480, AT1G06500, AT1G06510, AT1G06540, AT1G06550,
AT1G06560, AT1G06590, AT1G06610, AT1G06640, AT1G06645, AT1G06700, AT1G06710, AT1G06730, AT1G06750, AT1G06760, AT1G06790, AT1G06830, AT1G06880, AT1G06890, AT1G06900, AT1G06923, AT1G06980, AT1G06990, AT1G07020, AT1G07025, AT1G07030, AT1G07040, AT1G07080, AT1G07120, AT1G07135,
AT1G07160, AT1G07190, AT1G07210, AT1G07270, AT1G07280, AT1G07300, AT1G07330, AT1G07380, AT1G07440, AT1G07485, AT1G07520, AT1G07550, AT1G07560, AT1G07580, AT1G07615, AT1G07650, AT1G07690, AT1G07702, AT1G07705, AT1G07710, AT1G07728, AT1G07760, AT1G07840, AT1G07850, AT1G07860,
AT1G07870, AT1G07885, AT1G07930, AT1G07940, AT1G07970, AT1G07990, AT1G08005, AT1G08035, AT1G08040, AT1G08050, AT1G08110, AT1G08125, AT1G08165, AT1G08180, AT1G08210, AT1G08230, AT1G08270, AT1G08310, AT1G08315, AT1G08340, AT1G08360, AT1G08410, AT1G08440, AT1G08530, AT1G08580,
AT1G08590, AT1G08592, AT1G08610, AT1G08670, AT1G08735, AT1G08750, AT1G08760, AT1G08800, AT1G08870, AT1G08900, AT1G08910, AT1G08940, AT1G09010, AT1G09040, AT1G09050, AT1G09150, AT1G09157, AT1G09160, AT1G09170, AT1G09190, AT1G09195, AT1G09200, AT1G09220, AT1G09230, AT1G09245,
AT1G09250, AT1G09280, AT1G09290, AT1G09310, AT1G09330, AT1G09370, AT1G09390, AT1G09400, AT1G09410, AT1G09440, AT1G09460, AT1G09470, AT1G09480, AT1G09483, AT1G09520, AT1G09550, AT1G09575, AT1G09600, AT1G09620, AT1G09640, AT1G09645, AT1G09650, AT1G09660, AT1G09680, AT1G09710,
AT1G09730, AT1G09800, AT1G09812, AT1G09820, AT1G09880, AT1G09890, AT1G09900, AT1G09910, AT1G09920, AT1G09935, AT1G09980, AT1G09995, AT1G10000, AT1G10020, AT1G10090, AT1G10095, AT1G10100, AT1G10110, AT1G10120, AT1G10160, AT1G10180, AT1G10190, AT1G10300, AT1G10310, AT1G10320,
AT1G10340, AT1G10350, AT1G10380, AT1G10385, AT1G10400, AT1G10455, AT1G10490, AT1G10530, AT1G10538, AT1G10580, AT1G10585, AT1G10586, AT1G10588, AT1G10590, AT1G10610, AT1G10640, AT1G10652, AT1G10660, AT1G10690, AT1G10717, AT1G10720, AT1G10740, AT1G10750, AT1G10780, AT1G10810,
AT1G10820, AT1G10865, AT1G10890, AT1G10900, AT1G11020, AT1G11040, AT1G11050, AT1G11055, AT1G11060, AT1G11090, AT1G11110, AT1G11112, AT1G11120, AT1G11145, AT1G11150, AT1G11160, AT1G11170, AT1G11200, AT1G11220, AT1G11230, AT1G11240, AT1G11270, AT1G11300, AT1G11330, AT1G11340,
AT1G11360, AT1G11370, AT1G11380, AT1G11410, AT1G11440, AT1G11480, AT1G11490, AT1G11500, AT1G11510, AT1G11560, AT1G11608, AT1G11620, AT1G11630, AT1G11660, AT1G11670, AT1G11700, AT1G11710, AT1G11730, AT1G11765, AT1G11800, AT1G11820, AT1G11850, AT1G11860, AT1G11880, AT1G11900,
AT1G11930, AT1G11940, AT1G11950, AT1G11990, AT1G12010, AT1G12020, AT1G12030, AT1G12050, AT1G12064, AT1G12080, AT1G12120, AT1G12160, AT1G12170, AT1G12190, AT1G12230, AT1G12250, AT1G12290, AT1G12300, AT1G12310, AT1G12330, AT1G12411, AT1G12423, AT1G12450, AT1G12451, AT1G12470,
AT1G12490, AT1G12500, AT1G12530, AT1G12570, AT1G12590, AT1G12630, AT1G12660, AT1G12669, AT1G12672, AT1G12760, AT1G12790, AT1G12800, AT1G12805, AT1G12810, AT1G12830, AT1G12845, AT1G12850, AT1G12855, AT1G12870, AT1G12930, AT1G12938, AT1G12990, AT1G13000, AT1G13010, AT1G13050,
AT1G13130, AT1G13160, AT1G13190, AT1G13195, AT1G13200, AT1G13240, AT1G13310, AT1G13360, AT1G13380, AT1G13410, AT1G13448, AT1G13460, AT1G13490, AT1G13570, AT1G13605, AT1G13630, AT1G13650, AT1G13680, AT1G13730, AT1G13750, AT1G13755, AT1G13780, AT1G13810, AT1G13820, AT1G13850,
AT1G13920, AT1G13930, AT1G13940, AT1G13970, AT1G13990, AT1G14048, AT1G14060, AT1G14070, AT1G14090, AT1G14160, AT1G14170, AT1G14180, AT1G14205, AT1G14220, AT1G14240, AT1G14250, AT1G14260, AT1G14310, AT1G14315, AT1G14330, AT1G14345, AT1G14390, AT1G14430, AT1G14450, AT1G14460,
AT1G14470, AT1G14480, AT1G14490, AT1G14500, AT1G14518, AT1G14549, AT1G14580, AT1G14590, AT1G14600, AT1G14630, AT1G14640, AT1G14680, AT1G14686, AT1G14710, AT1G14730, AT1G14770, AT1G14780, AT1G14810, AT1G14910, AT1G14930, AT1G14960, AT1G14970, AT1G14990, AT1G15002, AT1G15030,
AT1G15060, AT1G15120, AT1G15140, AT1G15150, AT1G15165, AT1G15170, AT1G15190, AT1G15200, AT1G15230, AT1G15240, AT1G15250, AT1G15280, AT1G15290, AT1G15320, AT1G15350, AT1G15370, AT1G15385, AT1G15400, AT1G15410, AT1G15415, AT1G15450, AT1G15480, AT1G15530, AT1G15540, AT1G15560,
AT1G15610, AT1G15620, AT1G15640, AT1G15680, AT1G15740, AT1G15757, AT1G15760, AT1G15772, AT1G15790, AT1G15800, AT1G15870, AT1G15900, AT1G15920, AT1G15940, AT1G15970, AT1G16000, AT1G16020, AT1G16025, AT1G16040, AT1G16100, AT1G16170, AT1G16210, AT1G16230, AT1G16250, AT1G16270,
AT1G16310, AT1G16320, AT1G16350, AT1G16445, AT1G16450, AT1G16480, AT1G16489, AT1G16500, AT1G16510, AT1G16515, AT1G16520, AT1G16550, AT1G16560, AT1G16570, AT1G16670, AT1G16680, AT1G16690, AT1G16700, AT1G16705, AT1G16750, AT1G16770, AT1G16790, AT1G16800, AT1G16810, AT1G16820,
AT1G16830, AT1G16840, AT1G16870, AT1G16905, AT1G16916, AT1G16930, AT1G17030, AT1G17080, AT1G17130, AT1G17147, AT1G17150, AT1G17160, AT1G17200, AT1G17230, AT1G17270, AT1G17277, AT1G17285, AT1G17330, AT1G17340, AT1G17345, AT1G17350, AT1G17360, AT1G17390, AT1G17430, AT1G17450,
AT1G17490, AT1G17495, AT1G17500, AT1G17510, AT1G17520, AT1G17540, AT1G17545, AT1G17600, AT1G17610, AT1G17615, AT1G17640, AT1G17680, AT1G17744, AT1G17780, AT1G17790, AT1G17830, AT1G17850, AT1G17930, AT1G17940, AT1G17970, AT1G18030, AT1G18050, AT1G18060, AT1G18070, AT1G18160,
AT1G18170, AT1G18180, AT1G18191, AT1G18210, AT1G18230, AT1G18265, AT1G18270, AT1G18290, AT1G18310, AT1G18335, AT1G18382, AT1G18410, AT1G18420, AT1G18460, AT1G18470, AT1G18485, AT1G18486, AT1G18490, AT1G18540, AT1G18550, AT1G18560, AT1G18610, AT1G18660, AT1G18700, AT1G18720,
AT1G18745, AT1G18760, AT1G18770, AT1G18780, AT1G18810, AT1G18820, AT1G18830, AT1G18850, AT1G18871, AT1G18900, AT1G18910, AT1G18950, AT1G18980, AT1G18990, AT1G19000, AT1G19030, AT1G19040, AT1G19070, AT1G19110, AT1G19115, AT1G19170, AT1G19190, AT1G19200, AT1G19210, AT1G19230,
AT1G19240, AT1G19260, AT1G19290, AT1G19310, AT1G19330, AT1G19340, AT1G19373, AT1G19390, AT1G19400, AT1G19410, AT1G19420, AT1G19430, AT1G19450, AT1G19460, AT1G19480, AT1G19485, AT1G19490, AT1G19500, AT1G19560, AT1G19600, AT1G19620, AT1G19650, AT1G19660, AT1G19680, AT1G19690,
AT1G19710, AT1G19715, AT1G19740, AT1G19750, AT1G19810, AT1G19830, AT1G19835, AT1G19840, AT1G19860, AT1G19900, AT1G19930, AT1G19970, AT1G20060, AT1G20070, AT1G20100, AT1G20110, AT1G20120, AT1G20130, AT1G20135, AT1G20220, AT1G20230, AT1G20240, AT1G20270, AT1G20300, AT1G20310,
AT1G20320, AT1G20370, AT1G20380, AT1G20460, AT1G20490, AT1G20500, AT1G20530, AT1G20540, AT1G20550, AT1G20570, AT1G20580, AT1G20590, AT1G20600, AT1G20640, AT1G20657, AT1G20670, AT1G20680, AT1G20690, AT1G20691, AT1G20720, AT1G20735, AT1G20750, AT1G20760, AT1G20770, AT1G20790,
AT1G20795, AT1G20800, AT1G20810, AT1G20820, AT1G20823, AT1G20875, AT1G20910, AT1G20925, AT1G20940, AT1G20950, AT1G20970, AT1G20990, AT1G21000, AT1G21010, AT1G21050, AT1G21060, AT1G21065, AT1G21070, AT1G21080, AT1G21140, AT1G21150, AT1G21160, AT1G21200, AT1G21220, AT1G21286,
AT1G21300, AT1G21323, AT1G21327, AT1G21340, AT1G21350, AT1G21380, AT1G21400, AT1G21440, AT1G21470, AT1G21475, AT1G21480, AT1G21490, AT1G21510, AT1G21530, AT1G21540, AT1G21550, AT1G21560, AT1G21580, AT1G21590, AT1G21610, AT1G21651, AT1G21670, AT1G21680, AT1G21695, AT1G21730,
AT1G21738, AT1G21740, AT1G21770, AT1G21780, AT1G21790, AT1G21800, AT1G21810, AT1G21835, AT1G21920, AT1G21940, AT1G22000, AT1G22010, AT1G22030, AT1G22040, AT1G22060, AT1G22065, AT1G22080, AT1G22100, AT1G22110, AT1G22120, AT1G22140, AT1G22160, AT1G22170, AT1G22180, AT1G22190,
AT1G22200, AT1G22230, AT1G22250, AT1G22270, AT1G22290, AT1G22403, AT1G22410, AT1G22440, AT1G22460, AT1G22470, AT1G22490, AT1G22520, AT1G22540, AT1G22550, AT1G22560, AT1G22570, AT1G22600, AT1G22610, AT1G22630, AT1G22660, AT1G22670, AT1G22680, AT1G22700, AT1G22720, AT1G22750,
AT1G22767, AT1G22860, AT1G22870, AT1G22885, AT1G22910, AT1G22930, AT1G22950, AT1G22960, AT1G22970, AT1G23000, AT1G23030, AT1G23037, AT1G23040, AT1G23050, AT1G23052, AT1G23074, AT1G23100, AT1G23110, AT1G23130, AT1G23140, AT1G23149, AT1G23150, AT1G23160, AT1G23170, AT1G23180,
AT1G23200, AT1G23201, AT1G23205, AT1G23230, AT1G23240, AT1G23250, AT1G23270, AT1G23280, AT1G23340, AT1G23350, AT1G23390, AT1G23460, AT1G23470, AT1G23500, AT1G23510, AT1G23530, AT1G23570, AT1G23580, AT1G23590, AT1G23610, AT1G23640, AT1G23650, AT1G23660, AT1G23670, AT1G23690,
AT1G23720, AT1G23770, AT1G23780, AT1G23790, AT1G23840, AT1G23850, AT1G23880, AT1G23910, AT1G23940, AT1G23950, AT1G23960, AT1G24030, AT1G24050, AT1G24062, AT1G24068, AT1G24090, AT1G24130, AT1G24147, AT1G24159, AT1G24220, AT1G24230, AT1G24256, AT1G24265, AT1G24290, AT1G24310,
AT1G24320, AT1G24330, AT1G24360, AT1G24388, AT1G24420, AT1G24430, AT1G24440, AT1G24485, AT1G24510, AT1G24560, AT1G24570, AT1G24575, AT1G24580, AT1G24610, AT1G24620, AT1G24640, AT1G24650, AT1G24733, AT1G24792, AT1G25240, AT1G25360, AT1G25370, AT1G25375, AT1G25390, AT1G25460,
AT1G25480, AT1G25520, AT1G25550, AT1G25570, AT1G26100, AT1G26130, AT1G26140, AT1G26160, AT1G26170, AT1G26180, AT1G26190, AT1G26200, AT1G26220, AT1G26270, AT1G26300, AT1G26320, AT1G26330, AT1G26390, AT1G26400, AT1G26460, AT1G26470, AT1G26520, AT1G26580, AT1G26620, AT1G26640,
AT1G26650, AT1G26660, AT1G26665, AT1G26680, AT1G26690, AT1G26710, AT1G26720, AT1G26730, AT1G26740, AT1G26750, AT1G26762, AT1G26773, AT1G26790, AT1G26799, AT1G26850, AT1G26880, AT1G26890, AT1G26900, AT1G26911, AT1G26916, AT1G26921, AT1G26930, AT1G26940, AT1G26970, AT1G26990,
AT1G27000, AT1G27008, AT1G27020, AT1G27030, AT1G27050, AT1G27060, AT1G27070, AT1G27090, AT1G27110, AT1G27150, AT1G27180, AT1G27190, AT1G27200, AT1G27210, AT1G27260, AT1G27270, AT1G27280, AT1G27285, AT1G27330, AT1G27350, AT1G27385, AT1G27420, AT1G27430, AT1G27435, AT1G27461,
AT1G27470, AT1G27530, AT1G27550, AT1G27570, AT1G27580, AT1G27595, AT1G27620, AT1G27640, AT1G27660, AT1G27690, AT1G27695, AT1G27710, AT1G27750, AT1G27752, AT1G27820, AT1G27850, AT1G27860, AT1G27880, AT1G27890, AT1G27900, AT1G28000, AT1G28020, AT1G28030, AT1G28040, AT1G28060,
AT1G28070, AT1G28080, AT1G28090, AT1G28120, AT1G28135, AT1G28140, AT1G28240, AT1G28260, AT1G28280, AT1G28281, AT1G28305, AT1G28307, AT1G28310, AT1G28323, AT1G28327, AT1G28350, AT1G28395, AT1G28400, AT1G28410, AT1G28465, AT1G28500, AT1G28510, AT1G28530, AT1G28540, AT1G28570,
AT1G28590, AT1G28591, AT1G28620, AT1G28630, AT1G28640, AT1G28690, AT1G28695, AT1G28700, AT1G28720, AT1G28740, AT1G28750, AT1G28770, AT1G28810, AT1G28850, AT1G28880, AT1G28930, AT1G29000, AT1G29020, AT1G29040, AT1G29041, AT1G29060, AT1G29080, AT1G29090, AT1G29110, AT1G29120,
AT1G29140, AT1G29160, AT1G29179, AT1G29180, AT1G29190, AT1G29195, AT1G29200, AT1G29210, AT1G29220, AT1G29240, AT1G29250, AT1G29270, AT1G29290, AT1G29310, AT1G29360, AT1G29380, AT1G29465, AT1G29470, AT1G29490, AT1G29520, AT1G29540, AT1G29570, AT1G29580, AT1G29600, AT1G29620,
AT1G29640, AT1G29650, AT1G29660, AT1G29670, AT1G29700, AT1G29710, AT1G29715, AT1G29720, AT1G29740, AT1G29770, AT1G29785, AT1G29800, AT1G29820, AT1G29830, AT1G29840, AT1G29965, AT1G30016, AT1G30020, AT1G30030, AT1G30050, AT1G30060, AT1G30070, AT1G30080, AT1G30090, AT1G30130,
AT1G30150, AT1G30160, AT1G30180, AT1G30190, AT1G30200, AT1G30240, AT1G30250, AT1G30280, AT1G30290, AT1G30300, AT1G30320, AT1G30340, AT1G30455, AT1G30470, AT1G30473, AT1G30475, AT1G30540, AT1G30550, AT1G30580, AT1G30600, AT1G30640, AT1G30660, AT1G30670, AT1G30680, AT1G30690,
AT1G30700, AT1G30710, AT1G30750, AT1G30760, AT1G30790, AT1G30800, AT1G30814, AT1G30820, AT1G30830, AT1G30845, AT1G30860, AT1G30880, AT1G30890, AT1G30910, AT1G30920, AT1G30921, AT1G30930, AT1G30940, AT1G30960, AT1G31000, AT1G31030, AT1G31040, AT1G31050, AT1G31072, AT1G31080,
AT1G31093, AT1G31100, AT1G31110, AT1G31130, AT1G31150, AT1G31175, AT1G31258, AT1G31300, AT1G31319, AT1G31335, AT1G31380, AT1G31400, AT1G31410, AT1G31450, AT1G31485, AT1G31490, AT1G31500, AT1G31510, AT1G31520, AT1G31540, AT1G31570, AT1G31660, AT1G31670, AT1G31710, AT1G31720,
AT1G31772, AT1G31780, AT1G31835, AT1G31840, AT1G31850, AT1G31875, AT1G31910, AT1G31920, AT1G31940, AT1G31950, AT1G31983, AT1G31990, AT1G32020, AT1G32040, AT1G32045, AT1G32090, AT1G32140, AT1G32160, AT1G32172, AT1G32190, AT1G32225, AT1G32250, AT1G32260, AT1G32280, AT1G32337,
AT1G32360, AT1G32375, AT1G32390, AT1G32410, AT1G32460, AT1G32520, AT1G32530, AT1G32570, AT1G32580, AT1G32585, AT1G32610, AT1G32670, AT1G32680, AT1G32690, AT1G32700, AT1G32720, AT1G32730, AT1G32740, AT1G32760, AT1G32763, AT1G32780, AT1G32810, AT1G32820, AT1G32860, AT1G32880,
AT1G32910, AT1G32930, AT1G32950, AT1G32970, AT1G32980, AT1G33010, AT1G33020, AT1G33030, AT1G33050, AT1G33055, AT1G33080, AT1G33090, AT1G33100, AT1G33102, AT1G33110, AT1G33120, AT1G33170, AT1G33180, AT1G33190, AT1G33220, AT1G33260, AT1G33265, AT1G33290, AT1G33320, AT1G33330,
AT1G33340, AT1G33360, AT1G33370, AT1G33415, AT1G33440, AT1G33475, AT1G33500, AT1G33510, AT1G33530, AT1G33570, AT1G33590, AT1G33660, AT1G33680, AT1G33700, AT1G33709, AT1G33740, AT1G33750, AT1G33760, AT1G33770, AT1G33785, AT1G33810, AT1G33811, AT1G33830, AT1G33835, AT1G33850,
AT1G33855, AT1G33860, AT1G33880, AT1G33890, AT1G33910, AT1G33940, AT1G33970, AT1G34010, AT1G34020, AT1G34040, AT1G34041, AT1G34042, AT1G34046, AT1G34047, AT1G34050, AT1G34060, AT1G34070, AT1G34097, AT1G34100, AT1G34110, AT1G34160, AT1G34200, AT1G34240, AT1G34250, AT1G34300,
AT1G34320, AT1G34330, AT1G34340, AT1G34350, AT1G34360, AT1G34380, AT1G34392, AT1G34405, AT1G34420, AT1G34470, AT1G34480, AT1G34490, AT1G34520, AT1G34570, AT1G34575, AT1G34590, AT1G34630, AT1G34640, AT1G34660, AT1G34680, AT1G34770, AT1G35143, AT1G35150, AT1G35180, AT1G35181,
AT1G35183, AT1G35190, AT1G35200, AT1G35210, AT1G35220, AT1G35250, AT1G35300, AT1G35320, AT1G35330, AT1G35333, AT1G35350, AT1G35360, AT1G35365, AT1G35370, AT1G35400, AT1G35420, AT1G35435, AT1G35450, AT1G35465, AT1G35513, AT1G35516, AT1G35535, AT1G35537, AT1G35570, AT1G35590,
AT1G35610, AT1G35612, AT1G35617, AT1G35630, AT1G35640, AT1G35660, AT1G35663, AT1G35690, AT1G35700, AT1G35710, AT1G35735, AT1G35740, AT1G35745, AT1G35780, AT1G35820, AT1G35830, AT1G35900, AT1G35920, AT1G35960, AT1G35970, AT1G35980, AT1G35990, AT1G35995, AT1G36010, AT1G36020,
AT1G36050, AT1G36060, AT1G36070, AT1G36078, AT1G36095, AT1G36100, AT1G36105, AT1G36110, AT1G36130, AT1G36140, AT1G36185, AT1G36200, AT1G36210, AT1G36220, AT1G36230, AT1G36250, AT1G36270, AT1G36272, AT1G36280, AT1G36290, AT1G36320, AT1G36330, AT1G36360, AT1G36380, AT1G36395,
AT1G36430, AT1G36485, AT1G36490, AT1G36495, AT1G36510, AT1G36560, AT1G36570, AT1G36620, AT1G36622, AT1G36630, AT1G36640, AT1G36730, AT1G36732, AT1G36740, AT1G36770, AT1G36800, AT1G36840, AT1G36850, AT1G36880, AT1G36890, AT1G36915, AT1G36925, AT1G36940, AT1G36950, AT1G36975,
AT1G37007, AT1G37035, AT1G37037, AT1G37045, AT1G37050, AT1G37057, AT1G37080, AT1G37090, AT1G37095, AT1G37110, AT1G37113, AT1G38140, AT1G38149, AT1G38710, AT1G38870, AT1G40089, AT1G40104, AT1G40115, AT1G40125, AT1G40310, AT1G40390, AT1G41770, AT1G41835, AT1G41840, AT1G41850,
AT1G41855, AT1G41860, AT1G41870, AT1G42240, AT1G42400, AT1G42420, AT1G42430, AT1G42440, AT1G42450, AT1G42470, AT1G42480, AT1G42490, AT1G42520, AT1G42525, AT1G42530, AT1G42698, AT1G42699, AT1G42700, AT1G42703, AT1G42710, AT1G42852, AT1G43000, AT1G43010, AT1G43020, AT1G43030,
AT1G43040, AT1G43120, AT1G43145, AT1G43150, AT1G43245, AT1G43250, AT1G43260, AT1G43270, AT1G43300, AT1G43310, AT1G43320, AT1G43330, AT1G43387, AT1G43415, AT1G43570, AT1G43624, AT1G43630, AT1G43675, AT1G43680, AT1G43690, AT1G43723, AT1G43725, AT1G43730, AT1G43760, AT1G43763,
AT1G43770, AT1G43775, AT1G43781, AT1G43835, AT1G43845, AT1G43883, AT1G43886, AT1G43900, AT1G43910, AT1G43920, AT1G43980, AT1G43997, AT1G44045, AT1G44080, AT1G44125, AT1G44160, AT1G44180, AT1G44191, AT1G44224, AT1G44382, AT1G44414, AT1G44478, AT1G44542, AT1G44641, AT1G44760,
AT1G44770, AT1G44780, AT1G44790, AT1G44810, AT1G44820, AT1G44830, AT1G44840, AT1G44875, AT1G44890, AT1G44920, AT1G44941, AT1G44960, AT1G44990, AT1G45010, AT1G45040, AT1G45120, AT1G45140, AT1G45150, AT1G45160, AT1G45170, AT1G45207, AT1G45230, AT1G45231, AT1G45234, AT1G45243,
AT1G45246, AT1G45248, AT1G45332, AT1G45403, AT1G45545, AT1G45688, AT1G45760, AT1G45832, AT1G46120, AT1G46192, AT1G46336, AT1G46554, AT1G46696, AT1G46840, AT1G46984, AT1G47278, AT1G47310, AT1G47317, AT1G47320, AT1G47330, AT1G47350, AT1G47370, AT1G47380, AT1G47390, AT1G47395,
AT1G47400, AT1G47405, AT1G47410, AT1G47440, AT1G47480, AT1G47495, AT1G47520, AT1G47530, AT1G47540, AT1G47570, AT1G47578, AT1G47640, AT1G47650, AT1G47655, AT1G47705, AT1G47730, AT1G47740, AT1G47765, AT1G47780, AT1G47786, AT1G47820, AT1G47860, AT1G47885, AT1G47900, AT1G47910,
AT1G47940, AT1G47946, AT1G47970, AT1G47980, AT1G48080, AT1G48090, AT1G48100, AT1G48170, AT1G48180, AT1G48220, AT1G48230, AT1G48268, AT1G48280, AT1G48290, AT1G48325, AT1G48330, AT1G48360, AT1G48390, AT1G48400, AT1G48430, AT1G48450, AT1G48490, AT1G48540, AT1G48550, AT1G48570,
AT1G48580, AT1G48590, AT1G48610, AT1G48650, AT1G48660, AT1G48730, AT1G48740, AT1G48745, AT1G48750, AT1G48770, AT1G48780, AT1G48800, AT1G48820, AT1G48830, AT1G48840, AT1G48860, AT1G48870, AT1G48900, AT1G48912, AT1G48950, AT1G48960, AT1G48980, AT1G48990, AT1G49000, AT1G49015,
AT1G49030, AT1G49032, AT1G49050, AT1G49060, AT1G49100, AT1G49170, AT1G49180, AT1G49200, AT1G49210, AT1G49220, AT1G49230, AT1G49245, AT1G49260, AT1G49280, AT1G49310, AT1G49330, AT1G49350, AT1G49360, AT1G49405, AT1G49450, AT1G49460, AT1G49475, AT1G49500, AT1G49520, AT1G49560,
AT1G49570, AT1G49590, AT1G49610, AT1G49640, AT1G49650, AT1G49690, AT1G49730, AT1G49790, AT1G49800, AT1G49850, AT1G49900, AT1G49952, AT1G49980, AT1G49990, AT1G50020, AT1G50080, AT1G50100, AT1G50110, AT1G50130, AT1G50140, AT1G50180, AT1G50190, AT1G50210, AT1G50220, AT1G50270,
AT1G50350, AT1G50380, AT1G50440, AT1G50450, AT1G50470, AT1G50510, AT1G50570, AT1G50580, AT1G50590, AT1G50603, AT1G50620, AT1G50630, AT1G50670, AT1G50720, AT1G50730, AT1G50732, AT1G50740, AT1G50830, AT1G50850, AT1G50870, AT1G50880, AT1G50890, AT1G50910, AT1G50920, AT1G50950,
AT1G50954, AT1G50970, AT1G51035, AT1G51040, AT1G51085, AT1G51090, AT1G51130, AT1G51172, AT1G51290, AT1G51310, AT1G51330, AT1G51340, AT1G51370, AT1G51380, AT1G51402, AT1G51430, AT1G51440, AT1G51480, AT1G51530, AT1G51538, AT1G51550, AT1G51580, AT1G51620, AT1G51650, AT1G51670,
AT1G51720, AT1G51730, AT1G51745, AT1G51750, AT1G51790, AT1G51802, AT1G51805, AT1G51820, AT1G51840, AT1G51850, AT1G51860, AT1G51870, AT1G51910, AT1G51930, AT1G51970, AT1G51980, AT1G52070, AT1G52100, AT1G52110, AT1G52120, AT1G52130, AT1G52140, AT1G52155, AT1G52180, AT1G52190,
AT1G52191, AT1G52210, AT1G52211, AT1G52220, AT1G52270, AT1G52300, AT1G52310, AT1G52315, AT1G52320, AT1G52325, AT1G52342, AT1G52360, AT1G52370, AT1G52390, AT1G52415, AT1G52420, AT1G52430, AT1G52460, AT1G52470, AT1G52530, AT1G52540, AT1G52550, AT1G52560, AT1G52565, AT1G52600,
AT1G52610, AT1G52615, AT1G52620, AT1G52630, AT1G52695, AT1G52696, AT1G52700, AT1G52710, AT1G52730, AT1G52750, AT1G52770, AT1G52780, AT1G52790, AT1G52800, AT1G52820, AT1G52825, AT1G52857, AT1G52900, AT1G52990, AT1G53025, AT1G53040, AT1G53050, AT1G53060, AT1G53100, AT1G53110
